Gene list: chromatin organization
Species: Homo sapiens
Database: Harmonizome dataset GO Biological Process Annotations 2015
Description: Any process that results in the specification, formation or maintenance of the physical structure of eukaryotic chromatin. (Gene Ontology, GO_0006325)
Link: http://amigo.geneontology.org/amigo/term/GO:0006325
Set type: biological process

Genes (595):
ABRAXAS1, ACTB, ACTL6A, ACTL6B, ACTR6, ACTR8, AEBP2, ANP32B, ANP32E, APBB1, ARID1A, ARID1B, ARID2, ARID4A, ARID4B, ARID5B, ASF1A, ASF1B, ASH1L, ASH2L, ASXL1, ATF2, ATF7IP, ATM, ATRX,
ATXN3L, ATXN7, ATXN7L3, AURKA, AURKB, AURKC, BABAM1, BABAM2, BACC1, BAG6, BAHD1, BANP, BAP1, BAZ1A, BAZ1B, BAZ2A, BCOR, BCORL1, BPTF, BRCA2, BRCC3, BRD1, BRD2, BRD3, BRD4,
BRD8, BRD9, BRDT, BRMS1, BRMS1L, BRPF1, BRPF3, BUD23, CABIN1, CARM1, CBX2, CBX3, CBX4, CBX6, CBX7, CBX8, CCNB1, CCND1, CDAN1, CDC73, CDK1, CDK2, CDK4, CDKN2A, CDYL,
CECR2, CENPA, CENPC, CENPH, CENPI, CENPK, CENPL, CENPM, CENPN, CENPO, CENPP, CENPQ, CENPT, CENPU, CENPV, CENPW, CHAF1A, CHAF1B, CHD1, CHD1L, CHD2, CHD3, CHD4, CHD5, CHD6,
CHD7, CHD8, CHD9, CHEK1, CHRAC1, CLOCK, COPRS, CPA4, CREBBP, CRTC2, CTBP1, CTCF, CTCFL, CTR9, CUL4B, CXXC1, DAPK3, DAXX, DCAF1, DDB1, DDB2, DEK, DMAP1, DNAAF10, DNAJC2,
DNMT1, DNMT3A, DNMT3B, DOT1L, DPF3, DPPA3, DPY30, DR1, DTX3L, EED, EHMT1, EHMT2, ELK4, ELP1, ELP2, ELP3, ELP4, ELP5, ELP6, EMSY, ENY2, EP300, EP400, EPC1, EPC2,
ESR1, EYA1, EYA2, EYA3, EYA4, EZH1, EZH2, FBL, FOXA1, FOXA2, FOXA3, FOXP3, GATA1, GATAD2B, GFI1B, GPS2, GTF3C4, H1-0, H1-1, H1-10, H1-2, H1-3, H1-4, H1-5, H1-6,
H1-7, H1-8, H2AB1, H2AC25, H2AX, H2BC1, H2BC11, H2BC12, H2BC13, H2BC14, H2BC15, H2BC17, H2BC18, H2BC21, H2BC26, H2BC3, H2BC5, H2BC9, H2BW1, H2BW2, H3-4, HASPIN, HAT1, HCFC1, HDAC1,
HDAC10, HDAC11, HDAC2, HDAC3, HDAC4, HDAC5, HDAC6, HDAC7, HDAC8, HDAC9, HELLS, HIPK4, HIRA, HIRIP3, HJURP, HLCS, HLTF, HMG20A, HMG20B, HMGA1, HMGA2, HMGB1, HMGB2, HMGB3, HMGB4,
HMGN1, HMGN3, HMGN5, HMGXB4, HNRNPC, HOPX, HP1BP3, HSF4, HUWE1, IKZF1, ING1, ING2, ING3, ING4, ING5, INO80, INO80B, INO80C, IPO4, IRF4, ITGB3BP, JADE1, JADE2, JADE3, JAK2,
JARID2, JMJD1C, JMJD6, KANSL1, KANSL2, KANSL3, KAT14, KAT2A, KAT2B, KAT5, KAT6A, KAT6B, KAT7, KAT8, KDM1A, KDM1B, KDM2A, KDM2B, KDM3A, KDM3B, KDM4A, KDM4B, KDM4C, KDM4D, KDM4E,
KDM5A, KDM5B, KDM5C, KDM5D, KDM6A, KDM6B, KDM7A, KDM8, KLF1, KMT2A, KMT2B, KMT2C, KMT2D, KMT2E, KMT5A, KMT5B, KMT5C, KNL1, L3MBTL1, L3MBTL2, L3MBTL3, L3MBTL4, LDB1, LEF1, LEO1,
LOXL2, LRWD1, M1AP, MACROH2A1, MACROH2A2, MAP3K12, MAP3K7, MBD2, MBD3, MBIP, MBTD1, MCM2, MCRS1, MEAF6, MECP2, MED24, MEN1, MIS18A, MIS18BP1, MORF4L1, MORF4L2, MOS, MRGBP, MSL1, MSL2,
MSL3, MT3, MTA1, MTA2, MTA3, MTF2, MTHFR, MUM1, MYB, MYC, MYOD1, MYSM1, NAA50, NAA60, NACC2, NAP1L1, NAP1L2, NAP1L3, NAP1L4, NAP1L5, NASP, NCOA1, NCOA2, NCOA3, NCOR1,
NCOR2, NEK11, NFE2, NOC2L, NPM1, NPM2, NR3C1, NSD1, NSD2, NSD3, OGA, OGT, OIP5, PADI2, PADI4, PAF1, PAX7, PAXIP1, PBRM1, PCGF1, PCGF2, PER1, PER2, PHB1, PHC1,
PHF1, PHF13, PHF19, PHF2, PHF20, PHF21A, PHF8, PIM3, PKN1, POLE3, POLE4, PPM1F, PRDM14, PRDM2, PRDM5, PRDM6, PRDM7, PRDM8, PRDM9, PRKAA1, PRKAA2, PRKCA, PRKCB, PRMT1, PRMT2,
PRMT3, PRMT5, PRMT6, PRMT7, PRMT8, PSME4, RAG1, RAG2, RB1, RBBP4, RBBP5, RBBP7, RBL1, RBL2, RCBTB1, RCOR1, RERE, REST, RING1, RIOX1, RNF168, RNF2, RNF20, RNF40, RNF8,
RPS6KA4, RPS6KA5, RRP8, RSF1, RTF1, RUVBL1, RUVBL2, RYBP, SAFB, SALL1, SAP130, SAP18, SAP30, SAP30L, SART3, SATB1, SATB2, SCMH1, SET, SETD1A, SETD1B, SETD2, SETD3, SETD7, SETDB1,
SETDB2, SETMAR, SETSIP, SFMBT1, SFPQ, SGF29, SHPRH, SIN3A, SIN3B, SIRT1, SIRT2, SIRT3, SIRT6, SIRT7, SKIC8, SKP1, SMARCA1, SMARCA2, SMARCA4, SMARCA5, SMARCAD1, SMARCAL1, SMARCB1, SMARCC1, SMARCC2,
SMARCD1, SMARCD2, SMARCD3, SMARCE1, SMYD1, SMYD2, SMYD3, SOX1, SOX15, SOX2, SOX9, SP100, SP110, SP140, SP140L, SPI1, SPIN1, SRCAP, SRPK1, SS18L1, SSRP1, STRA13, SUDS3, SUPT16H, SUPT20H,
SUPT3H, SUPT4H1, SUPT5H, SUPT6H, SUPT7L, SUPV3L1, SUV39H1, SUV39H2, SUZ12, SYCP1, SYCP3, TADA1, TADA2A, TADA2B, TADA3, TAF1, TAF10, TAF12, TAF1L, TAF5, TAF5L, TAF6L, TAF9, TBL1X, TBL1XR1,
TBL1Y, TCF3, TCF7L1, TDG, TDRD3, TET1, TET2, TET3, TFAM, TLK1, TLK2, TNP1, TNRC18, TOP1, TOP1MT, TOX, TOX2, TOX3, TOX4, TP53, TP63, TRIM16, TRIM37, TRRAP, TSPY2,
TSPY4, TSPY8, TSPYL1, TSPYL2, TSPYL4, TSPYL5, TSPYL6, TSSK6, TTF1, UBE2A, UBE2B, UBE2E1, UBE2N, UBE2U, UBN1, UBR2, UBTF, UHRF1, UIMC1, USP15, USP16, USP21, USP22, USP3, USP49,
USP51, USP7, UTP3, UTY, VCX, VPS72, VRK1, WAC, WDHD1, WDR5, WDR77, WDR82, YEATS2, YEATS4, ZFPM1, ZMYND11, ZNF335, ZNF462, ZNHIT1, ZZZ3
